# rad51c

Organism: Homo sapiens
Source: Harmonizome dataset GeneRIF Biological Term Annotations
Set type: biological term
Association: gene-biological term associations from literature-supported statements describing functions of genes
Measurement: association by literature curation

RAD51 paralog C. This gene is a member of the RAD51 family. RAD51 family members are highly similar to bacterial RecA and Saccharomyces cerevisiae Rad51 and are known to be involved in the homologous recombination and repair of DNA. This protein can interact with other RAD51 paralogs and is reported to be important for Holliday junction resolution. Mutations in this gene are associated with Fanconi anemia-like syndrome. This gene is one of four localized to a region of chromosome 17q23 where amplification occurs frequently in breast tumors. Overexpression of the four genes during amplification has been observed and suggests a possible role in tumor progression. Alternative splicing results in multiple transcript variants. [provided by RefSeq, Jul 2013] (NCBI Entrez Gene Database, 5889)

Genes (10):
- BRCA1 (BRCA1 DNA repair associated)
- BRCA2 (BRCA2 DNA repair associated)
- CHEK2 (checkpoint kinase 2)
- GEN1 (GEN1 structure-specific endonuclease)
- PALB2 (partner and localizer of BRCA2)
- RAD51 (RAD51 recombinase)
- RAD51B (RAD51 paralog B)
- RAD51C (RAD51 paralog C)
- RAD51D (RAD51 paralog D)
- XRCC3 (X-ray repair cross complementing 3)
